Structure: intestinal lumen
Species: Caenorhabditis elegans
Database: Alliance of Genome Resources curated wild-type expression
Identifier: WBbt:0005791
Parent terms: is a extracellular component; part of intestine

Genes expressed here (1):
- vab-10 (Calponin-homology (CH) domain-containing protein;GAR domain-containing protein;Microtubule-actin cross-linking factor 1;Nesprin-1;Spectrin beta chain): (Nematoda Life Stage, immunohistochemistry) PMID:12756232
